Organism: Aspergillus nidulans FGSC A4
Source: Gene Ontology annotations
Aspect: cellular component
Evidence codes: IBA biological aspect of ancestor; IEA electronic annotation

Genes annotated directly (4):
- atg1 (serine/threonine protein kinase ATG1): located in, IEA
- atg2 (protein atg2): is active in, IBA
- atg3: located in, IEA
- atg5: is active in, IBA

GO term: phagophore
A disk-like structure that expands, rounds up into a cup-shaped structure, and eventually closes around its cargo (for example cytoplasmic components) to become an autophagosome or Cvt vesicle.
Identifier: GO:0061908
Parent terms: is a cellular anatomical structure; part of cytoplasm
